# Legg-Calve-Perthes disease

Organism: Homo sapiens
Source: Alliance of Genome Resources disease annotations
Evidence codes: IAGP association of genotype and phenotype

An osteochondrosis that results in death and fracture located in hip joint.

Associated genes (1):
- COL2A1 (collagen type II alpha 1 chain): implicated, IAGP

Identifier: DOID:14415
Synonyms: Calve - Perthes' disease; coxa plana; juvenile osteochond-hip/pelvis; juvenile osteochondrosis of hip and/or pelvis; juvenile osteochondrosis of hip and pelvis; LCP
Parent terms: is a osteochondrosis; is a Femur Head Necrosis
